Gene set: LINC02826
Species: Homo sapiens
Database: Enrichr library lncHUB lncRNA Co-Expression
Set type: genes whose expression correlates most with the named gene across public RNA-seq samples
Resource: https://amp.pharm.mssm.edu/lnchub/

Genes (100):
- ADGRG3 (adhesion G protein-coupled receptor G3)
- ALPI (alkaline phosphatase, intestinal)
- AMDHD1 (amidohydrolase domain containing 1)
- ANKRD40CL (ANKRD40 C-terminal like)
- ANKS4B (ankyrin repeat and sterile alpha motif domain containing 4B)
- APOBEC1 (apolipoprotein B mRNA editing enzyme catalytic subunit 1)
- AQP10 (aquaporin 10)
- AQP11 (aquaporin 11)
- ASAH2 (N-acylsphingosine amidohydrolase 2)
- ASAH2B (N-acylsphingosine amidohydrolase 2B)
- ASL (argininosuccinate lyase)
- BCL2L10 (BCL2 like 10)
- BCL2L14 (BCL2 like 14)
- BTNL3 (butyrophilin like 3)
- BTNL8 (butyrophilin like 8)
- C11orf86 (chromosome 11 open reading frame 86)
- C17orf78 (chromosome 17 open reading frame 78)
- C3orf85 (chromosome 3 open reading frame 85)
- C8G (complement C8 gamma chain)
- C9orf57 (chromosome 9 open reading frame 57)
- CALML4 (calmodulin like 4)
- CCL15 (C-C motif chemokine ligand 15)
- CDC42EP5 (CDC42 effector protein 5)
- CDHR2 (cadherin related family member 2)
- CDHR5 (cadherin related family member 5)
- CEACAM18 (CEA cell adhesion molecule 18)
- CES2 (carboxylesterase 2)
- CHST5 (carbohydrate sulfotransferase 5)
- CLRN2 (clarin 2)
- CPN1 (carboxypeptidase N subunit 1)
- CTH (cystathionine gamma-lyase)
- CYP2C18 (cytochrome P450 family 2 subfamily C member 18)
- DCXR (dicarbonyl and L-xylulose reductase)
- DEFB131A (defensin beta 131A)
- DGAT1 (diacylglycerol O-acyltransferase 1)
- DHRS11 (dehydrogenase/reductase 11)
- EFNA2 (ephrin A2)
- ENPP7 (ectonucleotide pyrophosphatase/phosphodiesterase 7)
- EPS8L3 (EPS8 signaling adaptor L3)
- ERICH4 (glutamate rich 4)
- FABP2 (fatty acid binding protein 2)
- GCNT3 (glucosaminyl (N-acetyl) transferase 3, mucin type)
- GK (glycerol kinase)
- GK3 (glycerol kinase 3)
- GMDS (GDP-mannose 4,6-dehydratase)
- GPT (glutamic--pyruvic transaminase)
- GSKIP (GSK3B interacting protein)
- HAL (histidine ammonia-lyase)
- HNF4G (hepatocyte nuclear factor 4 gamma)
- HPD (4-hydroxyphenylpyruvate dioxygenase)
- HSD17B2 (hydroxysteroid 17-beta dehydrogenase 2)
- ITIH4 (inter-alpha-trypsin inhibitor heavy chain 4)
- LRRC66 (leucine rich repeat containing 66)
- MEP1B (meprin A subunit beta)
- MOGAT2 (monoacylglycerol O-acyltransferase 2)
- MOS (MOS proto-oncogene, serine/threonine kinase)
- MS4A10 (membrane spanning 4-domains A10)
- MTTP (microsomal triglyceride transfer protein)
- MUC13 (mucin 13, cell surface associated)
- MUC17 (mucin 17, cell surface associated)
- MUC3A (mucin 3A, cell surface associated)
- MYO1A (myosin IA)
- MYO7B (myosin VIIB)
- NLRP6 (NLR family pyrin domain containing 6)
- PATE1 (prostate and testis expressed 1)
- PATE2 (prostate and testis expressed 2)
- PATE3 (prostate and testis expressed 3)
- PATE4 (prostate and testis expressed 4)
- PHGR1 (proline, histidine and glycine rich 1)
- PIP5K1B (phosphatidylinositol-4-phosphate 5-kinase type 1 beta)
- PLS1 (plastin 1)
- PRAP1 (proline rich acidic protein 1)
- PTPRH (protein tyrosine phosphatase receptor type H)
- RBP2 (retinol binding protein 2)
- SEMA4G (semaphorin 4G)
- SEMG1 (semenogelin 1)
- SEMG2 (semenogelin 2)
- SI (sucrase-isomaltase)
- SLC10A5 (solute carrier family 10 member 5)
- SLC25A15 (solute carrier family 25 member 15)
- SLC25A2 (solute carrier family 25 member 2)
- SLC28A2 (solute carrier family 28 member 2)
- SLC2A7 (solute carrier family 2 member 7)
- SLC35C1 (solute carrier family 35 member C1)
- SLC67A1 (solute carrier family 67 member 1)
- SLC67A1-AS (SLC67A1 antisense RNA)
- SMIM31 (small integral membrane protein 31)
- SPINK2 (serine peptidase inhibitor Kazal type 2)
- TM4SF20 (transmembrane 4 L six family member 20)
- TM4SF5 (transmembrane 4 L six family member 5)
- TM6SF2 (transmembrane 6 superfamily member 2)
- TMEM150B (transmembrane protein 150B)
- TMEM238L (transmembrane protein 238 like)
- TMEM253 (transmembrane protein 253)
- TMEM45B (transmembrane protein 45B)
- TMPRSS15 (transmembrane serine protease 15)
- TRIM15 (tripartite motif containing 15)
- TRIM40 (tripartite motif containing 40)
- TSPAN8 (tetraspanin 8)
- ZNF511-PRAP1 (ZNF511-PRAP1 readthrough)
